# Malnutrition (HP:0004395)

Organism: Homo sapiens
Source: Enrichr library Human Phenotype Ontology
Set type: genes associated with a phenotype
Resource: http://www.human-phenotype-ontology.org/

Genes (9):
ACTG2, ALDOB, COL7A1, COX4I2, MYO5B, POLG, SAR1B, SLC7A7, TYMP
